corpus callosum
Homo sapiens, Harmonizome dataset TISSUES Curated Tissue Protein Expression Evidence Scores

The great band of commissural fibers uniting the cerebral hemispheres of higher mammals including humans. (BRENDA Tissue and Enzyme Source Ontology, BTO_0000615)

Set type: tissue
Association: protein-tissue associations by integrating evidence from manual literature curation
Measurement: association by literature curation

Genes (65):
- ZNF214 (zinc finger protein 214)
- CYP2J2 (cytochrome P450 family 2 subfamily J member 2)
- PPP4R2 (protein phosphatase 4 regulatory subunit 2)
- PSTK (phosphoseryl-tRNA kinase)
- PER1 (period circadian regulator 1)
- PNPLA4 (patatin like domain 4, phospholipase and triacylglycerol lipase)
- FOLH1 (folate hydrolase 1)
- UBL3 (ubiquitin like 3)
- HCK (HCK proto-oncogene, Src family tyrosine kinase)
- IPCEF1 (interaction protein for cytohesin exchange factors 1)
- MISO1 (mitochondrial inner membrane subdomain organizer 1)
- MFSD6 (major facilitator superfamily domain containing 6)
- LMNA (lamin A/C)
- DKK3 (dickkopf Wnt signaling pathway inhibitor 3)
- MEGF9 (multiple EGF like domains 9)
- PDIA2 (protein disulfide isomerase family A member 2)
- TAF1B (TATA-box binding protein associated factor, RNA polymerase I subunit B)
- ASRGL1 (asparaginase and isoaspartyl peptidase 1)
- MSMO1 (methylsterol monooxygenase 1)
- SLC5A11 (solute carrier family 5 member 11)
- LIN7A (lin-7 cell polarity scaffold A)
- SERTAD4 (SERTA domain containing 4)
- MLH1 (mutL homolog 1)
- GJC2 (gap junction protein gamma 2)
- OLR1 (oxidized low density lipoprotein receptor 1)
- RPAIN (RPA interacting protein)
- SLC18B1 (solute carrier family 18 member B1)
- GRK1 (G protein-coupled receptor kinase 1)
- HS3ST5 (heparan sulfate-glucosamine 3-sulfotransferase 5)
- SPAG6 (sperm associated antigen 6)
- TMEM67 (transmembrane protein 67)
- PLA2G4C (phospholipase A2 group IVC)
- GJB6 (gap junction protein beta 6)
- DNAJA3 (DnaJ heat shock protein family (Hsp40) member A3)
- SPOCK3 (SPARC (osteonectin), cwcv and kazal like domains proteoglycan 3)
- PPP2R2B (protein phosphatase 2 regulatory subunit Bbeta)
- RAB18 (RAB18, member RAS oncogene family)
- SCRN3 (secernin 3)
- TTR (transthyretin)
- SNX14 (sorting nexin 14)
- SLC35D3 (solute carrier family 35 member D3)
- LRRC57 (leucine rich repeat containing 57)
- ACP7 (acid phosphatase 7, tartrate resistant (putative))
- CTC1 (CST telomere replication complex component 1)
- ZC3H12C (zinc finger CCCH-type containing 12C)
- TOX2 (TOX high mobility group box family member 2)
- MAPKAP1 (MAPK associated protein 1)
- CCDC126 (coiled-coil domain containing 126)
- TSFM (Ts translation elongation factor, mitochondrial)
- NDST3 (N-deacetylase and N-sulfotransferase 3)
- SHPRH (SNF2 histone linker PHD RING helicase)
- WDFY3 (WD repeat and FYVE domain containing 3)
- PEX5L (peroxisomal biogenesis factor 5 like)
- POLR3G (RNA polymerase III subunit G)
- NALF1 (NALCN channel auxiliary factor 1)
- MYO1H (myosin IH)
- COPS8 (COP9 signalosome subunit 8)
- ZNF621 (zinc finger protein 621)
- RTN3 (reticulon 3)
- CFAP91 (cilia and flagella associated protein 91)
- RNF7 (ring finger protein 7)
- GJC3 (gap junction protein gamma 3)
- CFLAR (CASP8 and FADD like apoptosis regulator)
- PLEKHB1 (pleckstrin homology domain containing B1)
- PLD5 (phospholipase D family member 5)
